Organism: Homo sapiens
Source: Enrichr library lncHUB lncRNA Co-Expression
Set type: genes whose expression correlates most with the named gene across public RNA-seq samples
Resource: https://amp.pharm.mssm.edu/lnchub/

Genes (100):
- ADAMTS15 (ADAM metallopeptidase with thrombospondin type 1 motif 15)
- AGR3 (anterior gradient 3, protein disulphide isomerase family member)
- AP1M2 (adaptor related protein complex 1 subunit mu 2)
- ATOSA (atos homolog A)
- ATP13A4 (ATPase 13A4)
- BBIP1 (BBSome interacting protein 1)
- BHLHE40 (basic helix-loop-helix family member e40)
- BLVRA (biliverdin reductase A)
- BMPR1B (bone morphogenetic protein receptor type 1B)
- BNIPL (BCL2 interacting protein like)
- BSPRY (B-box and SPRY domain containing)
- C5AR2 (complement C5a receptor 2)
- CCDC170 (coiled-coil domain containing 170)
- CDC50B (cell division cycle 50 P4-ATPase accessory subunit B)
- CDS1 (CDP-diacylglycerol synthase 1)
- CELSR1 (cadherin EGF LAG seven-pass G-type receptor 1)
- CIB3 (calcium and integrin binding family member 3)
- CLPSL2 (colipase like 2)
- COX6C (cytochrome c oxidase subunit 6C)
- CRABP2 (cellular retinoic acid binding protein 2)
- CRIP1 (cysteine rich protein 1)
- CT62 (cancer/testis associated 62)
- CYBRD1 (cytochrome b reductase 1)
- DAPK2 (death associated protein kinase 2)
- DCPH1 (damage control phosphatase 1)
- DEGS2 (delta 4-desaturase, sphingolipid 2)
- DNAJC1 (DnaJ heat shock protein family (Hsp40) member C1)
- ECE1 (endothelin converting enzyme 1)
- EGLN2 (egl-9 family hypoxia inducible factor 2)
- ELP2 (elongator acetyltransferase complex subunit 2)
- ENSA (endosulfine alpha)
- ESR1 (estrogen receptor 1)
- EVL (Enah/Vasp-like)
- EXOC6 (exocyst complex component 6)
- FAAH2 (fatty acid amide hydrolase 2)
- FAM120AOS (family with sequence similarity 120 member A opposite strand)
- FSCN2 (fascin actin-bundling protein 2, retinal)
- FSIP1 (fibrous sheath interacting protein 1)
- GALNT6 (polypeptide N-acetylgalactosaminyltransferase 6)
- GATA3 (GATA binding protein 3)
- GGPS1 (geranylgeranyl diphosphate synthase 1)
- HEBP1 (heme binding protein 1)
- HHAT (hedgehog acyltransferase)
- IL6ST (interleukin 6 cytokine family signal transducer)
- IRX5 (iroquois homeobox 5)
- KCNE4 (potassium voltage-gated channel subfamily E regulatory subunit 4)
- KDM4B (lysine demethylase 4B)
- KIAA0040 (KIAA0040)
- KIAA1217 (KIAA1217)
- LCN12 (lipocalin 12)
- LMX1B (LIM homeobox transcription factor 1 beta)
- MAGED2 (MAGE family member D2)
- MAP3K1 (mitogen-activated protein kinase kinase kinase 1)
- MFSD6L (major facilitator superfamily domain containing 6 like)
- MLPH (melanophilin)
- MRPS30 (mitochondrial ribosomal protein S30)
- MYO5C (myosin VC)
- N4BP3 (NEDD4 binding protein 3)
- NBPF4 (NBPF member 4)
- NBPF6 (NBPF member 6)
- NKX2-1 (NK2 homeobox 1)
- NOD1 (nucleotide binding oligomerization domain containing 1)
- NPC2 (NPC intracellular cholesterol transporter 2)
- NPNT (nephronectin)
- NVL (nuclear VCP like)
- PCP2 (Purkinje cell protein 2)
- PDCD4 (programmed cell death 4)
- PDIK1L (PDLIM1 interacting kinase 1 like)
- PEX11B (peroxisomal biogenesis factor 11 beta)
- PLEKHF2 (pleckstrin homology and FYVE domain containing 2)
- PPM1J (protein phosphatase, Mg2+/Mn2+ dependent 1J)
- PRRG2 (proline rich and Gla domain 2)
- PTP4A2 (protein tyrosine phosphatase 4A2)
- PTPRT (protein tyrosine phosphatase receptor type T)
- RAB4B-EGLN2 (RAB4B-EGLN2 readthrough (NMD candidate))
- RASEF (RAS and EF-hand domain containing)
- RMND1 (required for meiotic nuclear division 1 homolog)
- SCUBE2 (signal peptide, CUB domain and EGF like domain containing 2)
- SFTA3 (surfactant associated 3)
- SGK3 (serum/glucocorticoid regulated kinase family member 3)
- SIAH2 (siah E3 ubiquitin protein ligase 2)
- SLC35D4 (solute carrier family 35 member D4)
- SLC49A3 (solute carrier family 49 member 3)
- SMIM14 (small integral membrane protein 14)
- STMND1 (stathmin domain containing 1)
- SUSD3 (sushi domain containing 3)
- SYT12 (synaptotagmin 12)
- TBC1D9 (TBC1 domain family member 9)
- TLE3 (TLE family member 3, transcriptional corepressor)
- TMC4 (transmembrane channel like 4)
- TMEM25 (transmembrane protein 25)
- TPRG1 (tumor protein p63 regulated 1)
- TRPS1 (transcriptional repressor GATA binding 1)
- TSPAN13 (tetraspanin 13)
- TSTD1 (thiosulfate sulfurtransferase like domain containing 1)
- TTC39A (tetratricopeptide repeat domain 39A)
- VAMP8 (vesicle associated membrane protein 8)
- XBP1 (X-box binding protein 1)
- ZBTB42 (zinc finger and BTB domain containing 42)
- ZNF552 (zinc finger protein 552)

Gene set: LINC01644
